Organism: Danio rerio
Source: FishEnrichr library Anatomy GeneRIF Predicted zscore
Set type: genes predicted for the term from their co-expression with genes already linked to it

Genes (56):
- alcamb (activated leukocyte cell adhesion molecule b)
- boc (BOC cell adhesion associated, oncogene regulated)
- cdh2 (cadherin 2, type 1, N-cadherin (neuronal))
- cdon (cell adhesion associated, oncogene regulated)
- cemip2 (cell migration inducing hyaluronidase 2)
- cldn5a (claudin 5a)
- col4a5 (collagen type IV alpha 5 chain)
- col4a6 (collagen, type IV, alpha 6)
- crabp2a (cellular retinoic acid binding protein 2, a)
- dla (deltaA)
- dld (deltaD)
- dlx3b (distal-less homeobox 3b)
- epha4a (eph receptor A4a)
- fbn3 (fibrillin 3)
- fgfr2 (fibroblast growth factor receptor 2)
- foxc1a (forkhead box C1a)
- fras1 (Fraser extracellular matrix complex subunit 1)
- frem1b (Fras1 related extracellular matrix 1b)
- fzd2 (frizzled class receptor 2)
- gbx2 (gastrulation brain homeobox 2)
- gli1 (GLI family zinc finger 1)
- gli2a (GLI family zinc finger 2a)
- gli2b (GLI family zinc finger 2b)
- gpc4 (glypican 4)
- greb1 (growth regulating estrogen receptor binding 1)
- her12 (hairy-related 12)
- her8a (hairy-related 8a)
- hoxb1a (homeobox B1a)
- hoxd4a (homeobox D4a)
- isl2a (ISL LIM homeobox 2a)
- lama1 (laminin subunit alpha 1)
- lamb1a (laminin subunit beta 1a)
- mdka (midkine a)
- meis1b (Meis homeobox 1 b)
- meox1 (mesenchyme homeobox 1)
- neurog1 (neurogenin 1)
- nkx2.7 (NK2 transcription factor related 7)
- notch3 (notch receptor 3)
- nr2e1 (nuclear receptor subfamily 2, group E, member 1)
- nr2f1a (nuclear receptor subfamily 2, group F, member 1a)
- nrarpa (NOTCH regulated ankyrin repeat protein a)
- pcdh18b (protocadherin 18b)
- pou3f2b (POU class 3 homeobox 2b)
- ptch2 (patched 2)
- sec31a (SEC31 homolog A, COPII coat complex component)
- selenon (selenoprotein N)
- smo (smoothened, frizzled class receptor)
- sox9a (SRY-box transcription factor 9a)
- sulf1 (sulfatase 1)
- tfap2a (transcription factor AP-2 alpha)
- wls (Wnt ligand secretion mediator)
- wnt5b (wingless-type MMTV integration site family, member 5b)
- yap1 (Yes1 associated transcriptional regulator)
- zbtb16a (zinc finger and BTB domain containing 16a)
- zeb1b (zinc finger E-box binding homeobox 1b)
- znf503 (zinc finger protein 503)

Set: hindbrain neural keel
